InterPro Domains 2019
Organism: Homo sapiens
Source: Enrichr
Each entry lists genes whose proteins contain a domain or belong to a family.

## PWI domain
Genes: RBM26, RBM27, PRPF3, RBM25, SRRM1

## Papain-like cysteine endopeptidase
Genes: CTSO, CTSL, CTSK, CTSH, CTSW, CTSF, CTSV, CTSS

## Peptidase C19, ubiquitin-specific peptidase, DUSP domain
Genes: USP48, USP15, USP32, USP33, USP11, USP4, USP20

## Peptidase M12A
Genes: BMP1, MEP1B, ASTL, MEP1A, TLL2, TLL1

## Peptidase M13, C-terminal domain
Genes: ECEL1, KEL, MME, MMEL1, ECE1, ECE2, PHEX, EEF1AKMT4-ECE2

## Peptidase M13, N-terminal domain
Genes: ECEL1, KEL, MME, MMEL1, ECE1, ECE2, PHEX, EEF1AKMT4-ECE2

## Peptidase M16, C-terminal
Genes: PITRM1, NRDC, UQCRC2, IDE, UQCRC1, PMPCB, PMPCA

## Peptidase M16, N-terminal
Genes: PITRM1, NRDC, UQCRC2, IDE, UQCRC1, PMPCB, PMPCA

## Peptidase M20, dimerisation domain
Genes: PM20D2, ACY1, CNDP1, CNDP2, PM20D1

## Peptidase S24/S26A/S26B/S26C
Genes: IMMP1L, SEC11A, IMMP2L, SEC11C, SEC11B

## Peptidase S8, pro-domain
Genes: PCSK2, PCSK1, FURIN, PCSK7, PCSK6, PCSK5, PCSK4

## Peroxiredoxin, C-terminal
Genes: PRDX4, PRDX3, PRDX6, PRDX2, PRDX1

## Phosphatidylinositol 3-kinase Ras-binding (PI3K RBD) domain
Genes: PIK3CB, PIK3CA, PIK3CD, PIK3C2G, PIK3C2B, PIK3C2A, PIK3CG

## Phosphatidylinositol 3-kinase, C2 domain
Genes: PIK3CB, PIK3CA, PIK3CD, PIK3C2G, PIK3C3, PIK3C2B, PIK3C2A, PIK3CG

## UbiB domain
Genes: ADCK2, ADCK1, COQ8A, ADCK5, COQ8B

## Phospholipase D/Transphosphatidylase
Genes: PGS1, PLD6, PLD5, PLD2, PLD1, PLD4, PLD3

## Phosphopantetheine binding ACP domain
Genes: ALDH1L2, ALDH1L1, AASDH, FASN, NDUFAB1

## PiggyBac transposable element-derived protein
Genes: PGBD2, PGBD3, PGBD4, PGBD5, ERCC6, PGBD1

## Piwi domain
Genes: PIWIL3, PIWIL2, PIWIL4, AGO4, AGO2, AGO3, AGO1, PIWIL1

## Pleckstrin homology domain, spectrin-type
Genes: SPTBN4, PSD, PSD2, PSD4, SPTBN1, SPTBN2

## Polyadenylate-binding protein/Hyperplastic disc protein
Genes: UBR5, PABPC3, PABPC4, PABPC1L, PABPC1

## Potassium channel, voltage dependent, KCNQ, C-terminal
Genes: KCNQ1, KCNQ2, KCNQ3, KCNQ4, KCNQ5

## Potentiating neddylation domain
Genes: DCUN1D4, DCUN1D5, DCUN1D2, DCUN1D3, DCUN1D1

## Pre-SET domain
Genes: SETDB2, SETDB1, SUV39H2, SUV39H1, EHMT1, EHMT2, SETMAR

## Proteasomal ATPase OB C-terminal domain
Genes: PSMC6, PSMC4, PSMC5, PSMC3, PSMC1

## Proteasome alpha-subunit, N-terminal domain
Genes: PSMA6, PSMA7, PSMA4, PSMA5, PSMA2, PSMA3, PSMA1, PSMA8

## Protein of unknown function DUF3504
Genes: ZMYM2, ZMYM3, ZMYM4, QRICH1, KIAA1958

## Protein-arginine deiminase (PAD) N-terminal
Genes: PADI4, PADI3, PADI6, PADI2, PADI1

## Protein-arginine deiminase (PAD), central domain
Genes: PADI4, PADI3, PADI6, PADI2, PADI1

## Protein-arginine deiminase, C-terminal
Genes: PADI4, PADI3, PADI6, PADI2, PADI1

## Protocadherin
Genes: PCDH11X, PCDH9, PCDH11Y, PCDH7, PCDH1

## Putative zinc-RING and/or ribbon
Genes: RUBCN, PLEKHM3, PLEKHM1, RUBCNL, DEF8

## Pyridine nucleotide-disulphide oxidoreductase, dimerisation domain
Genes: GSR, TXNRD3, TXNRD2, TXNRD1, DLD

## Pyridoxal-phosphate dependent enzyme
Genes: SDS, CBS, SRR, LOC102724560, THNSL2, SDSL

## Pyrroline-5-carboxylate reductase, catalytic, N-terminal
Genes: STEAP4, NOXRED1, PYCR1, PYCR2, PYCR3, STEAP2, STEAP3

## RAP domain
Genes: FASTKD1, FASTKD2, FASTKD3, FASTK, FASTKD5, FASTKD4

## RAWUL domain
Genes: RNF2, PCGF5, RING1, PCGF3, PCGF1, PCGF2, BMI1

## RDM domain, Ret finger protein-like
Genes: RFPL4A, RFPL1, RFPL2, RFPL3, RFPL4AL1

## RH1 domain
Genes: SPAG9, RILPL2, RILPL1, RILP, MAPK8IP3

## RH2 domain
Genes: SPAG9, RILPL2, RILPL1, RILP, MAPK8IP3

